CTC1 (Homo sapiens): relations recorded in MSigDB transcription factor motif sets

CTC1 has its expression controlled by ATF1; ATF2; ATF3; ATF4; CREB1; E4F1; JUN.